Organism: Arabidopsis thaliana
Source: Gene Ontology annotations
Aspect: biological process
Evidence codes: IMP mutant phenotype

Genes annotated directly (1):
- AT3G14190 (uncharacterized protein): acts upstream of or within, IMP PMID:26272661

GO term: positive regulation of maintenance of meiotic sister chromatid cohesion, centromeric
Any process that activates or increases the frequency, rate or extent of maintenance of meiotic sister chromatid cohesion in the centromeric region.
Identifier: GO:2000711
Synonyms: positive regulation of maintenance of centromeric meiotic sister chromatin cohesion; positive regulation of maintenance of meiotic sister chromatin cohesion at centromere; positive regulation of maintenance of sister chromatin cohesion at centromere at meiosis I
Parent terms: is a positive regulation of maintenance of meiotic sister chromatid cohesion; is a regulation of maintenance of meiotic sister chromatid cohesion, centromeric
Regulates: positively regulates maintenance of meiotic sister chromatid cohesion, centromeric
